# lipid digestion

Organism: Canis lupus familiaris
Source: Gene Ontology annotations
Aspect: biological process
Evidence codes: IEA electronic annotation

The whole of the physical, chemical, and biochemical processes carried out by living organisms to break down ingested lipids into components that may be easily absorbed and directed into metabolism.

Genes annotated directly (2):
- ASAH2 (N-acylsphingosine amidohydrolase 2): involved in, IEA
- ENPP7 (ectonucleotide pyrophosphatase/phosphodiesterase 7): involved in, IEA

Further genes annotated to more specific terms (4):
NPC1, NPC1L1, CD36, LIMA1

Identifier: GO:0044241
Parent terms: is a digestion
Child terms with annotated genes: intestinal cholesterol absorption (4)
